Organism: Homo sapiens
Source: DISEASES (Jensen lab), knowledge channel; confidence from 1 to 5

Genes annotated directly (2):
- CARD11 (caspase recruitment domain family member 11): confidence 5, MedlinePlus
- FLG (filaggrin): confidence 5, MedlinePlus

Term: ICD10:L20
